positive regulation of ornithine catabolic process
Gallus gallus, Gene Ontology annotations

Any process that activates or increases the frequency, rate or extent of ornithine catabolic process.

Identifier: GO:1903268
Synonyms: positive regulation of ornithine breakdown; positive regulation of ornithine catabolism; positive regulation of ornithine degradation; up regulation of ornithine breakdown; up regulation of ornithine catabolic process; up regulation of ornithine catabolism
Parent terms: is a positive regulation of catabolic process; is a positive regulation of amino acid metabolic process; is a positive regulation of small molecule metabolic process; is a regulation of ornithine catabolic process
Regulates: positively regulates L-ornithine catabolic process
Aspect: biological process
Evidence codes: IEA electronic annotation

Genes annotated directly (1):
- HNF4A (hepatocyte nuclear factor 4 alpha): involved in, IEA
